# long-chain fatty acid metabolic process

Organism: Rattus norvegicus
Source: Gene Ontology annotations
Aspect: biological process
Evidence codes: IBA biological aspect of ancestor; IDA direct assay; IEA electronic annotation; IMP mutant phenotype; ISO sequence orthology; ISS sequence or structural similarity; TAS traceable author statement

The chemical reactions and pathways involving a long-chain fatty acid. A long-chain fatty acid has an aliphatic tail containing 13 to 22 carbons.

Genes annotated directly (27):
- Acot1 (acyl-CoA thioesterase 1): acts upstream of or within, ISO | involved in, IDA PMID:7906114; IBA; ISO
- Cpt1a (carnitine palmitoyltransferase 1A): involved in, IMP PMID:19302064; IDA PMID:21990363; TAS PMID:9461513; IEA; 1 more
- Acsl6 (acyl-CoA synthetase long-chain family member 6): involved in, IDA PMID:1569043; IDA PMID:28209804; IBA; ISO
- Cd36l1 (CD36 molecule like 1): involved in, IMP PMID:15161924
- Fabp1 (fatty acid binding protein 1): acts upstream of or within, ISO
- LOC134486712 (platelet glycoprotein 4-like): involved in, IMP PMID:15161924
- Cyp1a1 (cytochrome P450, family 1, subfamily a, polypeptide 1): involved in, IEA; ISO
- Slc27a3 (solute carrier family 27 member 3): involved in, IBA; IEA; ISO
- Cpt2 (carnitine palmitoyltransferase 2): involved in, ISS; ISO
- Slc27a1 (solute carrier family 27 member 1): involved in, IBA
- Scp2 (sterol carrier protein 2): acts upstream of or within, ISO
- Acot3 (acyl-CoA thioesterase 3): involved in, IBA; IEA; ISO
- Slc27a6 (solute carrier family 27 member 6): involved in, IBA
- Acsl5 (acyl-CoA synthetase long-chain family member 5): involved in, IMP PMID:22633490; IDA PMID:28209804; ISO
- Slc27a2 (solute carrier family 27 member 2): acts upstream of or within, ISO | involved in, IMP (has input tetracosanoic acid) PMID:10640429; IBA; ISO
- Slc27a4 (solute carrier family 27 member 4): acts upstream of or within, ISO | involved in, IBA; IEA; ISO
- Acsm1 (acyl-CoA synthetase medium-chain family member 1): involved in, IEA
- Pnpla3 (patatin like domain 3, 1-acylglycerol-3-phosphate O-acyltransferase): involved in, IEA; ISO
- Acsl1 (acyl-CoA synthetase long-chain family member 1): involved in, IDA PMID:10749848; IDA PMID:28209804; ISS; IBA; 2 more
- Cd36 (CD36 molecule): involved in, IMP PMID:15161924
- Slc27a5 (solute carrier family 27 member 5): involved in, IBA
- Pam (peptidylglycine alpha-amidating monooxygenase): involved in, IDA PMID:8660675
- Acot4 (acyl-CoA thioesterase 4): involved in, IBA; IEA; ISO
- Acsl4 (acyl-CoA synthetase long-chain family member 4): involved in, IDA PMID:28209804; ISS; IBA; ISO
- Acsbg1 (acyl-CoA synthetase bubblegum family member 1): involved in, ISS; ISO
- Acot2 (acyl-CoA thioesterase 2): involved in, IBA; ISO
- Acsl3 (acyl-CoA synthetase long-chain family member 3): involved in, IDA PMID:28209804; ISS; IBA; ISO

Genes annotated directly: involved in, ISO (7):
- Acot9 (acyl-CoA thioesterase 9)
- Cyp2c6 (cytochrome P450, family 2, subfamily C, polypeptide 6)
- LOC134485234 (cytochrome P450 2C6-like)
- Cyp2e1 (cytochrome P450, family 2, subfamily e, polypeptide 1)
- Acad9 (acyl-CoA dehydrogenase family, member 9)
- Cyp2c6v1l1 (cytochrome P450, family 2, subfamily C, polypeptide 6, variant 1 like 1)
- Acot5 (acyl-CoA thioesterase 5)

Further genes annotated to more specific terms (102):
Bdkrb1, Plp1, Acot7, Cyp2d3, Acsbg3, Gpx1, Pnpla8, Hacl1, Cyp4f4, Cyp2c7l1, Fads1, Cyp2c11, Gstm4, Cyp2u1, Cyp2d1, Cyp4a2l1, Abcd1, Cyp2b14, Gstp1, Cyp2j4, Cyp2d5, Cyp2s1, Cyp2j3, Lipe, Qki,
Cyp2g1, Alox5, Cyp2b12, Pla2g2f, Ptgs2, Cyp2b3, Gstm1, Cyp4f40, Ltc4s, Ptges2, Ahr, Alox12, Adtrp, Cyp2c23, Ptgr1, Cyp2c24, Cyp2a2, Ephx1, Abcd3, Acsbg2, Cyp2a1, Ephx2, Cyp2b2, Alox12e, Gstm2,
Ptgis, Prxl2b, Cyp2c22, Cyp4a8, Cyp4a2, Dagla, Cyp2b15, Sco1, Myo5a, Alox15b, Ptges3, LOC103691092, Cyp2d2, Cyp2d4, Cyp2f4, Mgll, Cyp4a1, Hpgds, Aloxe3, Alox15, Gsta1, Daglb, Elovl6, Cyp2c13, LOC120098584,
Cyp2c12, Cyp2t1, Aig1, Cyp2c55, Sigmar1, Cyp2a3, Asah2, Ptgs1, Alox12b, Cyp4f1, Gpx4, Gstm7, Cthrc1, Cyp4f18, Cyp2b1, Mapk3, Pla2g4a, Cyp1b1, AABR07054614.1, Ptgds, Ptges, Cyp2c7, Acadl, Cyp4a3, Cyp1a2,
Cyp2b21, Sphk1

Identifier: GO:0001676
Synonyms: long-chain fatty acid metabolism
Parent terms: is a fatty acid metabolic process
Child terms with annotated genes: arachidonate metabolic process (84); leukotriene B4 metabolic process (5); long-chain fatty acid catabolic process (9); long-chain fatty acid biosynthetic process (22); linoleic acid metabolic process (20); leukotriene A4 metabolic process (2); phytanic acid metabolic process (2); lipoxin A4 metabolic process (5); lipoxin B4 metabolic process (2)
